microRNA set: NTRK2
Species: Homo sapiens
Database: miEAA, miRTarBase mature

microRNAs (6):
- hsa-miR-145-3p
- hsa-miR-204-5p
- hsa-miR-581
- hsa-miR-22-3p
- hsa-miR-335-5p
- hsa-miR-200c-3p
